Organism: Danio rerio
Source: Gene Ontology annotations
Aspect: biological process
Evidence codes: IBA biological aspect of ancestor; IEA electronic annotation; IGI genetic interaction; IMP mutant phenotype

Genes annotated directly (26):
- arap3 (ArfGAP with RhoGAP domain, ankyrin repeat and PH domain 3): acts upstream of or within, IMP PMID:24163130
- cad (carbamoyl-phosphate synthetase 2, aspartate transcarbamylase, and dihydroorotase): acts upstream of or within, IMP PMID:25294789
- ccbe1 (collagen and calcium binding EGF domains 1): acts upstream of or within, IMP PMID:19287381; IMP PMID:19935664; IGI with ZFIN:ZDB-MRPHLNO-090507-1 PMID:24069224; IGI with ZFIN:ZDB-MRPHLNO-090507-1, ZFIN:ZDB-MRPHLNO-121116-1, ZFIN:ZDB-MRPHLNO-121116-2 PMID:24069224; 3 more | involved in, IMP PMID:19287381; IBA
- e2f7 (E2F transcription factor 7): acts upstream of or within, IGI with ZFIN:ZDB-MRPHLNO-090507-1, ZFIN:ZDB-MRPHLNO-121116-1, ZFIN:ZDB-MRPHLNO-121116-2 PMID:24069224; IGI with ZFIN:ZDB-MRPHLNO-100205-5, ZFIN:ZDB-MRPHLNO-121116-1, ZFIN:ZDB-MRPHLNO-121116-2 PMID:24069224; IGI with ZFIN:ZDB-MRPHLNO-121116-1, ZFIN:ZDB-MRPHLNO-121116-2 PMID:24069224 | involved in, IEA
- e2f8 (E2F transcription factor 8): acts upstream of or within, IGI with ZFIN:ZDB-MRPHLNO-090507-1, ZFIN:ZDB-MRPHLNO-121116-1, ZFIN:ZDB-MRPHLNO-121116-2 PMID:24069224; IGI with ZFIN:ZDB-MRPHLNO-100205-5, ZFIN:ZDB-MRPHLNO-121116-1, ZFIN:ZDB-MRPHLNO-121116-2 PMID:24069224; IGI with ZFIN:ZDB-MRPHLNO-121116-1, ZFIN:ZDB-MRPHLNO-121116-2 PMID:24069224 | involved in, IEA
- elmo1 (engulfment and cell motility 1 (ced-12 homolog, C. elegans)): acts upstream of or within, IMP PMID:20466982
- hhex (hematopoietically expressed homeobox): acts upstream of or within, IMP PMID:30006544
- iqsec1a (IQ motif and Sec7 domain ArfGEF 1a): acts upstream of or within, IMP PMID:24522833
- itga9 (integrin subunit alpha 9): acts upstream of or within, IGI with ZFIN:ZDB-MRPHLNO-160113-1, ZFIN:ZDB-MRPHLNO-160113-5, ZFIN:ZDB-MRPHLNO-160218-1 PMID:25745057; IMP PMID:25745057
- kdrl (kinase insert domain receptor like): acts upstream of or within, IGI with ZFIN:ZDB-GENO-200604-10 PMID:31433980; IGI with ZFIN:ZDB-GENO-200608-4 PMID:31433980; IMP PMID:31433980
- lyve1a (lymphatic vessel endothelial hyaluronic receptor 1a): acts upstream of or within, IMP
- mafba (MAF bZIP transcription factor Ba): acts upstream of or within, IMP PMID:26253536
- mcamb (melanoma cell adhesion molecule b): acts upstream of or within, IMP PMID:28785085
- notch1b (notch receptor 1b): acts upstream of or within, IMP PMID:20466977
- notch2 (notch receptor 2): acts upstream of or within, IMP PMID:20466977
- nr2f2 (nuclear receptor subfamily 2, group F, member 2): acts upstream of or within, IMP PMID:21641336
- pkd1a (polycystic kidney disease 1a): acts upstream of or within, IGI with ZFIN:ZDB-GENO-140801-1, ZFIN:ZDB-MRPHLNO-100707-3 PMID:24767999; IMP PMID:24767999
- pkd1b (polycystic kidney disease 1b): acts upstream of or within, IGI with ZFIN:ZDB-GENO-140801-1, ZFIN:ZDB-MRPHLNO-100707-3 PMID:24767999
- pkd2 (polycystic kidney disease 2): acts upstream of or within, IMP PMID:24767999
- prox1a (prospero homeobox 1a): acts upstream of or within, IGI with ZFIN:ZDB-MRPHLNO-050225-3, ZFIN:ZDB-MRPHLNO-051212-3 PMID:18300419; IMP PMID:20549745; IGI with ZFIN:ZDB-MRPHLNO-101105-7 PMID:20976189
- psen1 (presenilin 1): acts upstream of or within, IMP PMID:20466977
- sox18 (SRY-box transcription factor 18): acts upstream of or within, IMP PMID:23520166; IGI with ZFIN:ZDB-GENO-240909-9, ZFIN:ZDB-MRPHLNO-051212-3 PMID:37759531; IMP PMID:37759531 | involved in, IBA
- syk (spleen tyrosine kinase): acts upstream of or within, IGI with syk, zap70 PMID:20096681; IMP PMID:20096681
- vcam1a (vascular cell adhesion molecule 1a): acts upstream of or within, IGI with ZFIN:ZDB-MRPHLNO-160113-1, ZFIN:ZDB-MRPHLNO-160113-5, ZFIN:ZDB-MRPHLNO-160218-1 PMID:25745057; IGI with ZFIN:ZDB-MRPHLNO-160113-1, ZFIN:ZDB-MRPHLNO-160218-1 PMID:25745057
- vcam1b (vascular cell adhesion molecule 1b): acts upstream of or within, IGI with ZFIN:ZDB-MRPHLNO-160113-1, ZFIN:ZDB-MRPHLNO-160113-5, ZFIN:ZDB-MRPHLNO-160218-1 PMID:25745057; IGI with ZFIN:ZDB-MRPHLNO-160113-1, ZFIN:ZDB-MRPHLNO-160218-1 PMID:25745057
- wnt5b (wingless-type MMTV integration site family, member 5b): acts upstream of or within, IMP PMID:25992545

Shown not to apply (1):
- itga4 (integrin subunit alpha 4): acts upstream of or within, IMP PMID:25745057

GO term: lymphangiogenesis
Lymph vessel formation when new vessels emerge from the proliferation of pre-existing vessels.
Identifier: GO:0001946
Synonyms: lymph vessel formation
Parent terms: is a anatomical structure morphogenesis; is a anatomical structure formation involved in morphogenesis; part of lymph vessel morphogenesis
